GO term: proton-transporting ATP synthase activity, rotational mechanism
Species: Mus musculus
Database: Gene Ontology annotations
Description: Enables the synthesis of ATP from ADP and phosphate by the transfer of protons from one side of a membrane to the other by a rotational mechanism driven by a gradient according to the reaction: ADP + phosphate + 5 H+(out) => ATP + H2O + 4 H+(in).
Identifier: GO:0046933
Synonyms: hydrogen ion transporting ATP synthase activity, rotational mechanism
Parent terms: is a proton channel activity; is a ligase activity
Aspect: molecular function
Evidence codes: IBA biological aspect of ancestor; IDA direct assay; IEA electronic annotation; IMP mutant phenotype; ISO sequence orthology; ISS sequence or structural similarity

Genes annotated directly (10):
- mt-Atp6 (ATP synthase 6, mitochondrial): contributes to, IBA; IEA; ISO
- Atp5f1d (ATP synthase F1 subunit delta): contributes to, IBA; IEA; ISO | enables, IEA
- Atp5f1a (ATP synthase F1 subunit alpha): contributes to, IEA; ISO | enables, IMP PMID:17612527; IEA; ISO
- Atp5f1e (ATP synthase F1 subunit epsilon): contributes to, IBA; IEA; ISO | enables, IEA
- Atp5pd (ATP synthase peripheral stalk subunit d): contributes to, IBA; IEA; ISO
- Atp5pf (ATP synthase peripheral stalk subunit F6): contributes to, ISO
- Atp5me (ATP synthase membrane subunit e): contributes to, IBA; IEA; ISO
- Atp5f1c (ATP synthase F1 subunit gamma): contributes to, IBA; ISO | enables, IEA
- Atp5f1b (ATP synthase F1 subunit beta): contributes to, IEA; ISO | enables, IDA PMID:21281446; IEA; ISS; ISO
- Atp5po (ATP synthase peripheral stalk subunit OSCP): contributes to, IBA; IEA; ISO | enables, IEA

Genes annotated directly: contributes to, IBA; ISO (5):
- Atg5lrt (ATP synthase, H+ transporting, mitochondrial F0 complex, subunit G, retrotransposed)
- Atp5mf (ATP synthase membrane subunit f)
- Atp5mg (ATP synthase membrane subunit g)
- mt-Atp8 (ATP synthase 8, mitochondrial)
- Atp5pb (ATP synthase peripheral stalk-membrane subunit b)
